Organism: Rattus norvegicus
Source: Gene Ontology annotations
Aspect: molecular function
Evidence codes: IBA biological aspect of ancestor; ISO sequence orthology; TAS traceable author statement

Genes annotated directly (4):
- Cntfr (ciliary neurotrophic factor receptor): enables, IBA
- Il11ra1 (interleukin 11 receptor subunit alpha 1): enables, TAS PMID:11570967; IBA; ISO
- Il6r (interleukin 6 receptor): enables, IBA
- Il6st (interleukin 6 cytokine family signal transducer): contributes to, ISO

GO term: interleukin-11 binding
Binding to interleukin-11.
Identifier: GO:0019970
Synonyms: IL-11 binding
Parent terms: is a growth factor binding; is a cytokine binding
